Organism: Mus musculus
Source: Enrichr library CellMarker 2024
Set type: marker genes of a cell type
Resource: http://bio-bigdata.hrbmu.edu.cn/CellMarker/

Genes (144):
Ace Acvrl1 Adam15 Adgre5 Adgrf5 Agfg1 Ahr Ankrd37 Aplnr Arap2 Arap3 Arhgap18 Arhgap31 Arhgef15 Bcl6b Calcrl Casz1 Cav1 Cav2 Cavin1 Cd200 Cd34 Cd93 Cdh5 Cemip2
Cldn5 Clec14a Clec1a Clec9a Clic5 Cobll1 Col4a1 Copg2 Cpne8 Crip2 Cyyr1 Dpysl3 Ecscr Edil3 Edn1 Efna1 Egfl7 Emcn Epas1 Ephb4 Esam Ets1 F11r Fgd5 Fkbp1a
Flii Flt1 Flt4 Fxyd5 Gap43 Garre1 Gars1 Gask1b Gata2 Gchfr Gimap1 Gimap4 Gimap5 Gimap6 Gmfg Gpihbp1 Grap Guk1 Hey1 Ica1 Icam2 Il2rg Itga2 Itga6 Jcad
Jup Kcnh8 Kdr Kit Klhl4 Ldb2 Lmo2 Luzp1 Lxn Ly6e Lyve1 Mest Mfng Mid2 Mmrn2 Myct1 Myzap Nos3 Nostrin Npdc1 Nup210 Pcdh12 Pcdh17 Pde4b Pecam1
Piezo2 Plekha1 Plvap Ppm1f Ppp1r16b Prkch Ptprb Ptprm Ramp2 Rasgrp3 Rasip1 Rgcc Rhoj Rnf122 Rtl8a Rtl8b S100a10 S100a16 Cd36 Scarb1 Scarf1 Scn3b Scn7a Sgk1 Slc43a3 Smtn
Snrk Sox17 Srgn Stab2 Stard4 Tal1 Tek Thsd1 Tie1 Tjp1 Tm4sf1 Tmem100 Tmem88 Tnfaip8l1 Tspan13 Tspan7 Txnip Vim

Set: Endothelial Cell Lung Mouse
